Organism: Mus musculus
Source: miEAA, miRTarBase mature

microRNAs (14):
mmu-miR-340-5p mmu-miR-541-5p mmu-miR-324-3p mmu-miR-181a-5p mmu-miR-15a-5p mmu-miR-30e-5p mmu-miR-1199-5p mmu-miR-451a mmu-miR-3089-5p mmu-miR-1195 mmu-miR-3086-5p mmu-miR-7b-5p mmu-miR-223-3p mmu-miR-297a-5p

microRNA set: Vezt
